Organism: Homo sapiens
Source: Rat Genome Database disease ontology annotations
Evidence codes: IAGP association of genotype and phenotype

Genes annotated directly (1):
- B3GALT6 (beta-1,3-galactosyltransferase 6): IAGP from ClinVar; IAGP from OMIM; IAGP from ClinVar PMID:23664117; 1 more

Disease: spondyloepimetaphyseal dysplasia with joint laxity type 1
A spondyloepimetaphyseal dysplasia with joint laxity characterized by vertebral abnormalities and ligamentous laxity that result in spinal misalignment and progressive severe kyphoscoliosis, thoracic asymmetry, and respiratory compromise that has material basis in homozygous or compound heterozygous mutation in the B3GALT6 gene on chromosome 1p36.33.
Identifier: DOID:0112198
Synonyms: SEMDJL1; spondyloepimetaphyseal dysplasia with joint laxity type 1, with or without fractures
Parent terms: is a autosomal recessive disease; is a spondyloepimetaphyseal dysplasia with joint laxity
